Organism: Homo sapiens
Source: Harmonizome dataset HMDB Metabolites of Enzymes
Set type: metabolite
Association: protein-metabolite associations by manual literature curation
Measurement: association by literature curation

Genes (13):
CACNA1C, CACNA1D, CACNA1S, CACNA2D1, CACNA2D3, CACNB2, CYP1A2, CYP2A6, CYP2C19, CYP2C8, CYP2C9, CYP2E1, CYP3A4

Gene set: Nilvadipine
Link: http://www.hmdb.ca/metabolites/HMDB15657
